NKX3-1
Homo sapiens, miEAA, miRTarBase mature

microRNAs (5):
- hsa-miR-192-5p
- hsa-miR-155-5p
- hsa-miR-92a-3p
- hsa-miR-215-5p
- hsa-miR-378b
